P7(WBbt:0006776)
Caenorhabditis elegans, WormEnrichr library Anatomic Associations WormBase 2018

Set type: genes associated with an anatomical structure

Genes (33):
apr-1, ceh-20, cul-2, cye-1, daf-12, daf-3, dpy-19, dpy-7, dre-1, egl-18, elt-3, ets-4, flp-21, hbl-1, hlh-3, let-502, let-70, lin-39, lpr-1, mab-5, nhr-25, nhr-40, pax-3, plx-1, pry-1,
psa-3, qua-1, ref-2, unc-40, unc-6, unc-73, unc-83, vab-15
